Organism: Homo sapiens
Source: CellMarker 2.0
Tissue: Prostate
Condition: normal

Marker genes (2):
- CD3: experiment (PMID 32238575)
- CD8A (CD8 subunit alpha): reported as CD8; experiment (PMID 32238575)

Cell type: T cell, Prostate
Cell Ontology: CL:0000084
Papers: Neoantigen responses, immune correlates, and favorable outcomes after ipilimumab treatment of patients with prostate cancer. Science translational medicine 2020 (PMID 32238575)
